Organism: Mus musculus
Source: Enrichr library MGI Mammalian Phenotype Level 4 2024
Set type: genes associated with a phenotype
Resource: http://www.informatics.jax.org/

Genes (84):
Sin3b, Ahsp, Steap3, Smap1, Plvap, Pklr, Ldha, Adamts3, Gypa, Exoc6, Tspan33, Tmcc2, Slc4a1, Ccne1, Mcm2, Hk1, Fermt3, Scarb1, Cdk5rap2, Prkab1, Mcm7, Gata3, Nmnat3, Fech, Ppp1r15b,
Kit, Sptb, Prdx2, Ep300, Klf1, Elovl4, Fbxl5, Tmprss6, G6pdx, Pfdn1, Lgmn, Smarca4, Adamts13, Rbm38, Eif2ak1, Slc11a2, Rb1, Tcim, Ireb2, Myb, Runx1, Mcm3, Foxp3, Tmod1, Mcm4,
Cpox, Hamp, Ank1, Mcm6, Epb42, Prkag1, Blm, Asl, Lpin2, Ulk1, Dkc1, Epb41, Epor, Ppp1r15a, Spta1, Hba-a1, Hba-x, Cdk6, Dnm2, Add2, Ggct, Slc40a1, Atp4a, Bnip3l, Ptch2,
Gpi1, Pdgfrb, Ciapin1, Prkg1, Prdx1, Add1, Jak2, Slc20a1, Man2a1

Gene set: Abnormal Erythrocyte Morphology MP:0002447
